Transcription factor: Spps (Sp1-like factor for pairing sensitive-silencing)
Species: Drosophila melanogaster
Database: TFLink, small-scale evidence

Targets (2):
- en (engrailed): chromatin immunoprecipitation assay,electrophoretic mobility shift assay [GTRD,REDfly]; electrophoretic mobility shift assay [REDfly]; PMID 16155187, 20965965, 27924024
- Ubx (Ultrabithorax): electrophoretic mobility shift assay [REDfly]; PMID 16155187, 20965965
